Phenotype: abnormal nodose ganglion morphology
Species: Mus musculus
Database: Mouse Genome Informatics, Mammalian Phenotype annotations of single-gene genotypes
Description: any structural anomaly of the large group of sensory neuron cell bodies, anterior to the jugular vein, associated with the vagus nerve (tenth cranial nerve)
Identifier: MP:0001087
Synonyms: abnormal inferior vagus ganglion morphology; abnormal inferior vagus ganglion of the vagus (X) nerve morphology; abnormal nodose ganglia morphology
Parent terms: is a abnormal sensory ganglion morphology; is a abnormal vagus ganglion morphology
Child terms with annotated genes: small nodose ganglion (10); absent nodose ganglion (1)

Genes whose perturbation gives this phenotype (3):
- Gfra1 (glial cell line derived neurotrophic factor family receptor alpha 1): Gfra1<tm1Rosl>/Gfra1<tm1Rosl> PMID:9697851
- Phox2b (paired-like homeobox 2b): Phox2b<tm1Jbr>/Phox2b<tm1Jbr> PMID:14627719
- Sox10 (SRY (sex determining region Y)-box 10): Sox10<Dom>/Sox10<Dom> PMID:11156606

Further genes annotated to more specific terms (10):
- Ntf3 (neurotrophin 3)
- Erbb3 (erb-b2 receptor tyrosine kinase 3)
- Ntf5 (neurotrophin 5)
- Phox2a (paired-like homeobox 2a)
- Ntrk2 (neurotrophic tyrosine kinase, receptor, type 2)
- Nrg1 (neuregulin 1)
- Chtop (chromatin target of PRMT1)
- Bdnf (brain derived neurotrophic factor)
- Chrd (chordin)
- Ntrk3 (neurotrophic tyrosine kinase, receptor, type 3)
